cholesterol-protein transferase activity
Danio rerio, Gene Ontology annotations

Catalysis of the reaction: cholesterol + glycyl-L-cysteinyl-[protein] + H+ = [protein]-C-terminal glycyl cholesterol ester + N-terminal L-cysteinyl-[protein].

Identifier: GO:0140853
Parent terms: is a transferase activity; is a catalytic activity, acting on a protein
Aspect: molecular function
Evidence codes: ISS sequence or structural similarity

Genes annotated directly (3):
- shhb (sonic hedgehog signaling molecule b): enables, ISS
- shha (sonic hedgehog signaling molecule a): enables, ISS
- ihhb (Indian hedgehog signaling molecule b): enables, ISS
